Organism: Homo sapiens
Source: Gene Ontology annotations
Aspect: biological process
Evidence codes: IEA electronic annotation; IMP mutant phenotype

Genes annotated directly (2):
- ST20 (suppressor of tumorigenicity 20): involved in, IMP PMID:11857354
- MDM2 (MDM2 proto-oncogene): involved in, IEA

GO term: cellular response to UV-C
Any process that results in a change in state or activity of a cell (in terms of movement, secretion, enzyme production, gene expression, etc.) as a result of a UV-C radiation stimulus. UV-C radiation (UV-C light) spans the wavelengths 100 to 280 nm.
Identifier: GO:0071494
Synonyms: cellular response to germicidal ultraviolet light stimulus; cellular response to germicidal ultraviolet radiation stimulus; cellular response to shortwave ultraviolet light stimulus; cellular response to shortwave ultraviolet radiation stimulus; cellular response to UV-C light stimulus; cellular response to UV-C radiation stimulus
Parent terms: is a response to UV-C; is a cellular response to UV
